Disease: Nager syndrome
Species: Homo sapiens
Database: Orphanet rare diseases and associated genes
Description: A congenital malformation syndrome characterized by mandibulofacial dystosis (malar hypoplasia, micrognathia, external ear malformations) and variable preaxial limb defects.
Identifier: ORPHA:245
Parent terms: is a Syndromic eyelid coloboma; is a Syndromic outer canthal malposition; is a Acrofacial dysostosis; is a Branchial arch or oral-acral syndrome; is a Pierre Robin syndrome associated with branchial archs anomalies; is a Multiple congenital anomalies/dysmorphic syndrome without intellectual disability; is a Genetic multiple congenital anomalies/dysmorphic syndrome without intellectual disability; is a Genetic branchial arch or oral-acral syndrome

Associated genes (1):
- SF3B4 (splicing factor 3b subunit 4): disease-causing germline mutation(s), PMID:22541558
